# regulation of nurse cell apoptotic process (GO:0045477)

Organism: Drosophila melanogaster
Source: FlyEnrichr library GO Biological Process 2018
Set type: genes annotated to a Gene Ontology biological process

Genes (10):
- Nup154 (Nucleoporin 154kD)
- Pi3K59F (Phosphatidylinositol 3-kinase 59F)
- Bruce (BIR repeat containing ubiquitin-conjugating enzyme)
- E2f1 (E2F transcription factor 1)
- Atg13 (Autophagy-related 13)
- mdy (midway)
- Atg1 (Autophagy-related 1)
- Dp (DP transcription factor)
- slmb (supernumerary limbs)
- spin (spinster)
